SEGA2
Homo sapiens, Enrichr library Enrichr Users Contributed Lists 2020

Set type: gene lists contributed by users
Resource: https://maayanlab.cloud/Enrichr

Genes (310):
ABCB7, ADAD1, ADAMTS12, ADAMTS20, ADCY2, ADRA1B, AFG2A, AGBL1, AGBL4, AKAP3, AKAP6, AKT3, ALCAM, ALDH1A2, ANKRD12, ANO4, AOAH, ARHGAP15, ARHGAP24, ASCC3, ATP10B, ATRNL1, B3GAT2, BACH2, BCO2,
BMP5, BTC, CADM2, CADPS2, CALCR, CARS2, CASR, CCBE1, CCDC148, CCDC158, CD96, CDC42BPA, CDH9, CDK14, CDKAL1, CFH, CHIC1, CHL1, CLIP4, CNTLN, CNTN5, CNTNAP2, COG6, CRYZ, CSMD3,
CTNNA2, CTNNA3, CTNND2, CXCL13, CYP2C18, CYP2C19, CYP2C9, CYSLTR1, DAAM1, DACH2, DCAF17, DCC, DCK, DDAH1, DDHD1, DGKH, DLG2, DLGAP2, DMD, DOCK3, DPP10, DTWD2, DYNC2H1, DYRK3, EDA,
EFCAB5, ENKUR, ENTPD1, EPHA3, EPHA5, EPHA6, EPM2A, EPS15, ERBB4, ERC1, ERC2, EXOC4, EXOC6B, F5, FAM107B, FAM184B, FANCC, FANK1, FBN2, FCHSD2, FER, FGF12, FGF13, FGGY, FHIT,
FNDC3A, FRAS1, FRG1, FUT8, GABRA3, GABRB1, GALNT13, GALNTL6, GAS7, GLG1, GLIPR1L1, GLIS3, GPC5, GPHN, GPR137C, GPR158, GRAMD1C, GRID2, GRIK2, GRM5, GUCY1A2, GULP1, HERC3, HFM1, HPSE2,
HTR2C, HYDIN, IL1RAPL1, IL1RAPL2, IMMP2L, IMPG2, IPO11, ITFG1, ITGA11, ITGA4, ITGB1, JAKMIP2, KCNAB1, KHDRBS2, KIAA0586, KIAA1217, KIF16B, KIF26B, LCLAT1, LHCGR, LINGO2, LPP, LRP1B, LRRC69, LRRC9,
LRRIQ1, LRRIQ3, MACROD2, MAGI2, MAGI3, MAPK10, MARK1, MCC, MDGA2, ME1, ME3, MED12L, METTL8, MGAT4C, MID1, MIPOL1, MORC1, MOXD1, MTO1, MTUS2, NAALADL2, NALCN, NAV3, NBAS, NBEA,
NCAM2, NDST4, NEDD4, NELL2, NOL4, NPAS3, NPFFR2, NR3C2, NR6A1, NRCAM, NRG1, NRG3, NRXN1, OCA2, OFCC1, OPA1, OXR1, PDE1C, PDE3B, PDE4B, PDE4D, PDE7B, PDGFD, PHACTR2, PID1,
PIGN, PJA2, PKP2, PLCB1, PLD5, POLK, POU6F2, PPP2R2B, PRIM2, PRMT3, PTPRD, RABGAP1L, RALYL, RAP1GDS1, REV3L, RFX7, RHBDD1, RIMS2, RNGTT, ROBO1, RORA, RPIA, RSRC1, RTN1, RTTN,
RYR3, SCAPER, SCARA5, SCFD1, SCHIP1, SCYL2, SEMA3E, SERPINB10, SFMBT1, SGCZ, SGIP1, SLAIN2, SLAMF6, SLC10A7, SLC24A2, SLC25A24, SLC25A26, SLC2A13, SLC2A9, SLC35F1, SLC8A1, SLCO3A1, SLCO5A1, SOX5, SP100,
SP110, SPAG16, SPATA6, SPIRE1, SRD5A2, SRPK2, SSBP2, ST6GAL1, ST6GALNAC3, STAC, STK33, STXBP5L, SYNE1, SYT1, TANC2, TFPI, THSD7A, THSD7B, TMC1, TMCO5A, TMEM132C, TMEM167A, TMEM232, TPK1, TTC28,
TTC29, TULP4, TXNRD3, UGT2A3, UGT2B10, UGT2B11, UGT2B15, UGT2B17, UGT2B28, UGT2B4, UGT2B7, UHRF2, UNC80, UPP2, USH2A, USP34, USP35, USP37, USP47, VEPH1, VIPR2, VPS13B, VSTM2B, WDFY3, WDR41,
WDR49, WDR72, XKR9, ZBTB20, ZC4H2, ZDHHC14, ZNF365, ZNF804B, ZNF880, ZRANB3
